Organism: Homo sapiens
Source: ChEA3 tissue library, prostate
Content: genes co-expressed with the factor in samples of this tissue

Co-expressed genes (300):
MMP23B PRDM16 GRIK3 TNFRSF4 UBL4B FAM167B HES5 RSPO1 AKR7A3 GJA4 GABRD CLCNKA AZIN2 MTMR9LP TMEM240 TAFA3 KANK4 CFAP276 KIF17 FCN3 ZNF362 LURAP1 SLC2A7 FAM43B CALML6
TEX38 DISP3 AKR7L SCNN1D CD164L2 HCRTR1 WNT4 DIRAS3 ZNF684 SLC45A1 CFAP144 DMBX1 RP11-570L14.1 GPR3 ZBTB48 IAPP CFAP57 TNNI3K RAB42 SYT6 BMP8B ARHGEF10L EVA1B IL23R ST6GALNAC3
TBX15 CHD5 BEND5 FTH1P1 GIPC2 GPX7 CCDC24 FAM110D UBE2FP3 FAAHP1 OLFML3 PLPPR4 SPAG17 TIE1 OXCT2 CCDC163 RP5-1056L3.3 TEKT2 CIROZ PLA2G5 HEYL ZSWIM5 BCL2L15 C1QTNF12 COL24A1
PERM1 TNFRSF14 RHBG BMP8A CSMD2 RP11-490K7.4 BEST4 SLC6A17 TTLL10 RP11-486B10.4 MKNK1 EXTL1 ANKRD65 TMIGD3 RP5-1052I5.2 MDS2 ST3GAL3 DCDC2B FOXO6 NCMAP MMEL1 CYP4Z1 TFAP2E RP4-635E18.9 IL12RB2
CNKSR1 ANO7L1 EPHA8 DYNLT4 FAM229A CCDC17 CFL1P6 SLC25A34 C1orf159 TNFRSF18 TMEM61 CORT CPLANE2 CACHD1 ZFP69 RPS15AP10 RP4-740C4.5 MORN1 SMIM1 MUTYH RP11-58A11.2 SLC30A2 SYPL2 TRIM62 ZMYND12
CROCC MAP3K6 ABCA4 KCNQ4 SLC5A9 C1QC SLC24A2 RHCE SLC35E2A RP11-767N6.2 ADORA3 CTRC MOB3C SPATA1 PPM1J LDLRAD2 ZNF691 FPGT-TNNI3K TAL1 ATXN7L2 GFI1 TSSK3 ZBTB17 SLC66A1 NPPA
ARMH1 CASP9 ZYG11A C1QA PPIEL ANKRD13C-DT IQCC ADGRL4 FNDC5 ZBTB40 SLFNL1 DIO1 DMAP1 CZIB LDLRAP1 FHAD1 MAST2 IL22RA1 GPR61 FBXO44 HPCA SYDE2 MTFR1L MATN1 AC008759.1
AMIGO1 HES4 OVGP1 TMEM234 ZSCAN20 SLC16A4 MIB2 PLEKHN1 HTR1D RP11-231P20.2 TLCD4-RWDD3 GSTM5 CROCCP2 AC090154.1 MCOLN2 KCNA2 PODNL1 CC2D1B C1orf50 KCNA3 MXRA8 RBP7 KAZN PEX14 MST1P2
TP73 HSPE1P8 INTS11 IFNLR1 NKAIN1 MASP2 S1PR1 AMY2B CHCHD2P6 HAO2 EFCAB7 ELOCP19 TRIM45 DNAI4 DHDDS AGMAT FAM86B3P IGSF21 TMCO4 AK5 RP5-1115A15.2 SVBP OSCP1 SLC1A7 SLC44A3
GJA9 TAS1R3 CCDC28B CFAP74 SHISAL2A ECE1 NPHP4 ACAP3 ZNF683 FAAH MEGF6 CD101 NECAP2 GPATCH3 MIIP HSPG2 STPG1 ATAD3B EXO5 UBXN10 CASS4 TMEM39B FHL3 EPHX4 ZFP69B
HPDL HMGCL HTR6 SYTL1 DNASE2B HSPE1P27 ANGPTL3 AP4B1 RNF220 SPATA6 CLCNKB PLA2G2D HYI RP11-345P4.6 BIN2 PAFAH2 BDKRB1 MFAP2 CIMAP3 TEX46 RP11-465B22.3 CYP4B1 RP5-864K19.6 SGIP1 EPHA10
AP003068.18 PARS2 ZNF593 TAS1R1 AUNIP INSL5 SLC25A6P3 ADGRB2 RHBDL2 CH17-60O17.11 IGHVII-44-2D CELA2A LDLRAD1 PLA2G2F THAP3 CFAP107 C16orf95 RPL7P7 AHDC1 AC093826.1 TSLIG1 RP1-27O5.3 SPOCD1 ELAVL4 NFYC

Transcription factor: GLIS1 (GLIS family zinc finger 1)
